Disease: Meckel syndrome 3
Species: Drosophila melanogaster
Database: Alliance of Genome Resources disease annotations
Description: A Meckel syndrome that has material basis in an autosomal recessive mutation of the TMEM67 gene on chromosome 8q22.1.
Identifier: DOID:0070117
Synonyms: Meckel-Gruber Syndrome, Type 3; Meckel syndrome type 3; MKS3
Parent terms: is a Meckel syndrome; is a polycystic kidney disease; is a Encephalocele; is a Ciliary Motility Disorders
Evidence codes: IEA electronic annotation

Associated genes (1):
- CG15923 (uncharacterized protein): implicated via orthology, IEA based on TMEM67 (Hsa), Tmem67 (Rno), tmem67 (Dre)
